Organism: Candidozyma auris
Source: Gene Ontology annotations
Aspect: molecular function
Evidence codes: IEA electronic annotation

Genes annotated directly: enables, IEA (11):
B9J08_000914, B9J08_001917, CJI97_004873, CJI97_003313, CJI97_002578, B9J08_004579, CJI97_005470, CJI97_003683, CJI97_000932, B9J08_004147, CJI97_004210

GO term: translation elongation factor activity
Functions in chain elongation during polypeptide synthesis at the ribosome.
Identifier: GO:0003746
Parent terms: is a translation factor activity
